# Late infantile CLN8 disease

Organism: Homo sapiens
Source: Orphanet rare diseases and associated genes

Associated genes (1):
- CLN8 (CLN8 transmembrane ER and ERGIC protein): disease-causing germline mutation(s), PMID:32412666 PMID:34733232 PMID:34684815

Identifier: ORPHA:700484
Parent terms: is a CLN8 disease
